CCNE1
Homo sapiens, Harmonizome dataset Pathway Commons Protein-Protein Interactions

cyclin E1. The protein encoded by this gene belongs to the highly conserved cyclin family, whose members are characterized by a dramatic periodicity in protein abundance through the cell cycle. Cyclins function as regulators of CDK kinases. Different cyclins exhibit distinct expression and degradation patterns which contribute to the temporal coordination of each mitotic event. This cyclin forms a complex with and functions as a regulatory subunit of CDK2, whose activity is required for cell cycle G1/S transition. This protein accumulates at the G1-S phase boundary and is degraded as cells progress through S phase. Overexpression of this gene has been observed in many tumors, which results in chromosome instability, and thus may contribute to tumorigenesis. This protein was found to associate with, and be involved in, the phosphorylation of NPAT protein (nuclear protein mapped to the ATM locus), which participates in cell-cycle regulated histone gene expression and plays a critical role in promoting cell-cycle progression in the absence of pRB. Two alternatively spliced transcript variants of this gene, which encode distinct isoforms, have been described. Two additional splice variants were reported but detailed nucleotide sequence information is not yet available. [provided by RefSeq, Jul 2008] (NCBI Entrez Gene Database, 898)

Link: http://www.ncbi.nlm.nih.gov/gene/898
Set type: interacting protein
Association: protein-protein associations from low-throughput or high-throughput protein-protein interaction data
Measurement: association by data aggregation

Genes (162):
ABL1, AKAP9, AR, ARHGEF5, ARID4A, ATR, ATRIP, BARD1, BRCA1, BRCA2, BTRC, CABLES1, CALM1, CCNA2, CCNB1, CCNB2, CCND1, CCNE2, CCNH, CCNJ, CCT2, CCT4, CDC20, CDC25A, CDC34,
CDC5L, CDC6, CDK1, CDK13, CDK2, CDK3, CDK4, CDK5, CDK6, CDK7, CDKN1A, CDKN1B, CDKN1C, CDT1, CETN1, CISH, CKS1B, CKS2, COIL, CREBBP, CTNNB1, CUL1, CUL3, CUL4A, CUL4B,
E2F1, E2F2, E2F3, E2F4, E2F5, EEF1A2, EP300, ESR1, FBXW7, FOXM1, GMNN, GOLGA2, GSK3A, GSK3B, H1-0, H1-1, H1-5, HERC5, HNF1A, HNF4A, HSP90AA1, HSP90AB1, IMPDH2, MAPK15, MARCKS,
MCM3, MDM2, MNAT1, MRE11, MYBL2, NBN, NFYB, NPAT, NRF1, PIN1, PKMYT1, POLA1, POLD1, PPP2CB, PRC1, PRKAR1A, PRKCH, PRKN, PSMA1, PSMA2, PSMA3, PSMA4, PSMA5, PSMA6, PSMA7,
PSMB1, PSMB10, PSMB2, PSMB3, PSMB4, PSMB5, PSMB6, PSMB7, PSMB8, PSMB9, PSMC1, PSMC2, PSMC3, PSMC4, PSMC5, PSMC6, PSMD1, PSMD10, PSMD11, PSMD12, PSMD13, PSMD14, PSMD2, PSMD3, PSMD4,
PSMD5, PSMD6, PSMD7, PSMD8, PSMD9, PSME1, PSME2, PSME3, PSMF1, RB1, RBL1, RBL2, RBX1, REL, RHOBTB3, RPA3, RRN3, SF3B1, SKP1, SKP2, SMARCA2, SMARCA4, SMARCB1, SMARCC1, SMARCD3,
STIP1, TCOF1, TFDP1, TFDP2, TP53, TP73, TUBG1, UBC, UBE2D1, UBTF, UHRF2, WEE1
